GO term: epithelial fluid transport
Species: Drosophila melanogaster
Database: Gene Ontology annotations
Description: The directed movement of fluid across epithelia.
Identifier: GO:0042045
Parent terms: is a fluid transport; is a transepithelial transport
Child terms with annotated genes: liquid clearance, open tracheal system (30); transepithelial water transport (1)
Aspect: biological process
Evidence codes: IDA direct assay; IEA electronic annotation; IEP expression pattern; IMP mutant phenotype

Genes annotated directly (4):
- Alp4 (Alkaline phosphatase 4): involved in, IMP PMID:10628988
- Ca-alpha1D (Ca[2+]-channel protein alpha[[1]] subunit D): involved in, IDA PMID:11208535; IEP PMID:11208535; IEA
- cac (cacophony): involved in, IDA PMID:11208535; IEP PMID:11208535; IEA
- Capa (Capability): involved in, IDA PMID:11959669

Further genes annotated to more specific terms (31):
ppk11, Rop, knk, Vha26, Nsf2, crb, Hr78, CG3376, Rab39, Zyx, Chc, wat, Syx1A, ClC-a, colt, crim, ppk19, tpr, Np, pck, TSG101, Syt1, bark, ppk28, apn,
Rab11, Vha13, kkv, wus, Rab35, Nach
